Organism: Homo sapiens
Source: Harmonizome dataset DGIdb Drug Targets 2026
Set type: drug
Association: protein-drug associations by data aggregation and curation
Measurement: association by data aggregation

Genes (7):
SLC9A9, PGAP6, CACNA2D2, COMT, OPRM1, OPN4, ADRA2A

Set: REMIFENTANIL HYDROCHLORIDE
Link: https://dgidb.org/results?searchType=drug&searchTerms=REMIFENTANIL HYDROCHLORIDE
